Organism: Homo sapiens
Source: Rat Genome Database Pathway Ontology annotations
Evidence codes: IMP mutant phenotype

Genes annotated directly (1):
- CDKN2A (cyclin dependent kinase inhibitor 2A): IMP PMID:18772397

Pathway: altered G1/S transition pathway
The G1/S transition pathway defines the point when the decision to complete the cell cycle is made. Deregulation of G1/S transition is observed in many human cancers and involves important players/regulators of the pathway.
Identifier: PW:0001553
Parent terms: is a G1/S transition pathway; is a altered cell cycle pathway, mitotic
